Relations of Homo sapiens KDM5C in curated interaction databases, through Pathway Commons

KDM5C interacts with ACTN1 (BioGRID) [PMID 26344197]; ARHGAP25 (IntAct/BioGRID) [PMID 26186194, 28514442, 33961781]; ASH1L (BioGRID) [PMID 33961781]; ATG4B (BioGRID) [PMID 33961781]; BRD4 (IntAct/DIP/BioGRID) [PMID 20133580, 32416067]; BRD8 (BioGRID) [PMID 33961781]; CALM1 (BioGRID) [PMID 15840729]; CALM2 (BioGRID) [PMID 15840729]; CALM3 (BioGRID) [PMID 15840729]; CARTPT (BioGRID) [PMID 33961781]; CBX3 (IntAct/DIP/BioGRID) [PMID 17468742]; CEBPD (BioGRID) [PMID 35831314]; CENPK (IntAct/BioGRID) [PMID 26496610]; CNOT4 (BioGRID) [PMID 19346402]; CSNK2A1 (IntAct/BioGRID) [PMID 26496610]; CSNK2B (IntAct/BioGRID) [PMID 26496610]; CUL3 (BioGRID) [PMID 35563538]; DEF8 (IntAct/BioGRID) [PMID 28514442, 33961781]; DUSP16 (BioGRID) [PMID 33961781]; E2F6 (IntAct/DIP/BioGRID) [PMID 17468742, 26496610]; EEF1AKMT3 (BioGRID) [PMID 33961781]; EHMT2 (IntAct/DIP) [PMID 17468742]; EP400 (BioGRID) [PMID 33961781]; EP400P1 (BioGRID) [PMID 33961781]; EPC1 (BioGRID) [PMID 33961781].
KDM5C interacts with EPC2 (BioGRID) [PMID 33961781]; EWSR1 (IntAct/BioGRID) [PMID 24981860]; FBXO10 (BioGRID) [PMID 33961781]; FOXJ2 (IntAct/BioGRID) [PMID 25609649]; GTF3C1 (BioGRID) [PMID 33961781]; GTF3C2 (BioGRID) [PMID 33961781]; GTF3C3 (BioGRID) [PMID 33961781]; GTF3C5 (BioGRID) [PMID 33961781]; GUSBP5 (BioGRID) [PMID 33961781]; H3C1 (IntAct) [PMID 17320160]; H3C10 (IntAct) [PMID 17320160]; H3C11 (IntAct) [PMID 17320160]; H3C12 (IntAct) [PMID 17320160]; H3C13 (BioGRID) [PMID 17320160, 17320161, 17468742]; H3C14 (BioGRID) [PMID 17320160, 17320161, 17468742]; H3C15 (BioGRID) [PMID 17320160, 17320161, 17468742]; H3C2 (IntAct) [PMID 17320160]; H3C3 (IntAct) [PMID 17320160]; H3C4 (IntAct) [PMID 17320160]; H3C6 (IntAct) [PMID 17320160]; H3C7 (IntAct) [PMID 17320160]; H3C8 (IntAct) [PMID 17320160]; HDAC1 (IntAct/DIP/BioGRID) [PMID 17468742]; HDAC2 (IntAct/DIP/BioGRID) [PMID 17468742]; HLA-F (IntAct/BioGRID) [PMID 26186194, 28514442, 33961781].
KDM5C interacts with HNF4A (BIND) [PMID 14988562]; HSD17B7P2 (BioGRID) [PMID 33961781]; IER2 (IntAct/BioGRID) [PMID 26186194, 28514442, 33961781]; ING3 (BioGRID) [PMID 33961781]; INSC (BioGRID) [PMID 33961781]; IQCN (IntAct/BioGRID) [PMID 28514442, 33961781]; KRT2 (BioGRID) [PMID 33961781]; L3MBTL1 (IntAct/DIP) [PMID 17468742]; LHX6 (IntAct/BioGRID) [PMID 26186194, 28514442, 33961781]; LINC01588 (BioGRID) [PMID 33961781]; LSM2 (BioGRID) [PMID 26344197]; MAX (BIND/IntAct/DIP/BioGRID) [PMID 12808131, 17468742, 26496610]; MBD2 (IntAct/BioGRID) [PMID 26496610]; MBTD1 (BioGRID) [PMID 33961781]; MEAF6 (BioGRID) [PMID 33961781]; MGA (IntAct/DIP/BioGRID) [PMID 17468742, 26496610]; MORF4L1 (BioGRID) [PMID 33961781]; MORF4L2 (BioGRID) [PMID 33961781]; MRFAP1 (BioGRID) [PMID 33961781]; MRGBP (BioGRID) [PMID 33961781]; MXI1 (BioGRID) [PMID 29507620]; MYC (BIND) [PMID 12808131]; NCOR1 (IntAct/DIP/BioGRID) [PMID 17468742]; NDP (BioGRID) [PMID 33961781]; NEBL (BioGRID) [PMID 33961781].
KDM5C interacts with NUP210P1 (BioGRID) [PMID 33961781]; NUP43 (BioGRID) [PMID 37689310]; NXF1 (BioGRID) [PMID 22658674]; OLFM2 (IntAct/BioGRID) [PMID 28514442, 33961781]; PALB2 (BioGRID) [PMID 33961781]; PBRM1 (BioGRID) [PMID 30355451]; PCNA (BioGRID) [PMID 21996408]; PEX14 (IntAct) [PMID 35044719]; PIAS4 (BioGRID) [PMID 33961781]; PITHD1 (BioGRID) [PMID 26344197]; RCCD1 (BioGRID) [PMID 33961781]; REST (IntAct/DIP/BioGRID) [PMID 17468742]; RING1 (IntAct/DIP/BioGRID) [PMID 17468742]; RNF2 (IntAct/DIP/BioGRID) [PMID 17468742]; SATB2 (BioGRID) [PMID 33961781]; SCML4 (IntAct/BioGRID) [PMID 26186194, 28514442, 33961781]; SERBP1 (IntAct/BioGRID) [PMID 24981860]; SET (IntAct/BioGRID) [PMID 26496610]; SKP2 (IntAct/BioGRID) [PMID 28514442, 33961781]; SLC25A22 (IntAct/BioGRID) [PMID 26496610]; SLFN11 (BioGRID) [PMID 33536335]; SMAD3 (BioGRID) [PMID 18078810]; SMARCA4 (BioGRID) [PMID 30355451]; SMARCC2 (BioGRID) [PMID 30355451]; SNAPC4 (BioGRID) [PMID 33961781].
KDM5C interacts with SPAG6 (BioGRID) [PMID 33961781]; SPATA1 (IntAct/BioGRID) [PMID 28514442]; SPTBN2 (BioGRID) [PMID 22939629]; SSH3 (IntAct/BioGRID) [PMID 28514442, 33961781]; SUFU (BioGRID) [PMID 33961781]; SUMO2 (BioGRID) [PMID 32786267]; TAF1 (BIND) [PMID 12808131]; TERF2IP (BioGRID) [PMID 34079125]; TFDP1 (IntAct/DIP) [PMID 17468742]; THTPA (BioGRID) [PMID 22939629]; TIPARP (BioGRID) [PMID 35439318]; TKT (IntAct/BioGRID) [PMID 28514442]; TOX4 (IntAct/BioGRID) [PMID 26496610]; TRIM11 (BioGRID) [PMID 36192394]; TRIM28 (BioGRID) [PMID 33961781]; TRIM33 (BioGRID) [PMID 31753913]; TRIM35 (IntAct/BioGRID) [PMID 28514442, 33961781]; TRIM39 (BioGRID) [PMID 33961781]; TRIM67 (BioGRID) [PMID 36215168]; TRRAP (BioGRID) [PMID 33961781]; TSPYL2 (IntAct/BioGRID) [PMID 26496610]; TUB (BioGRID) [PMID 33961781]; TUBA1B (IntAct/BioGRID) [PMID 24981860]; UBB (IntAct/BioGRID) [PMID 24981860]; USP5 (BioGRID) [PMID 22939629].
KDM5C interacts with VCPIP1 (BioGRID) [PMID 33961781]; VIRMA (BioGRID) [PMID 29507755]; VPS41 (IntAct/BioGRID) [PMID 26496610]; XPO1 (IntAct/BioGRID) [PMID 26496610]; ZMYND8 (IntAct/BioGRID) [PMID 26496610, 31753913]; ZNF532 (IntAct/BioGRID) [PMID 26496610]; ZNF592 (IntAct/BioGRID) [PMID 26496610]; ZNF687 (IntAct/BioGRID) [PMID 26496610]; ZNF764 (BioGRID) [PMID 33961781]; ZNHIT1 (BioGRID) [PMID 33961781]; ZRANB1 (BioGRID) [PMID 35944360].